# delayed rectifier potassium channel activity

Organism: Xenopus tropicalis
Source: Gene Ontology annotations
Aspect: molecular function
Evidence codes: IBA biological aspect of ancestor; IEA electronic annotation

Enables the transmembrane transfer of a potassium ion by a delayed rectifying voltage-gated channel. A delayed rectifying current-voltage relation is one where channel activation kinetics are time-dependent, and inactivation is slow.

Genes annotated directly (2):
- kcnh8 (potassium channel, voltage gated eag related subfamily H, member 8): enables, IEA
- kcne1 (potassium channel, voltage gated subfamily E regulatory beta subunit 1): contributes to, IBA

Genes annotated directly: enables, IBA (13):
kcnc1, kcna5, kcnc4, kcna1, kcna6, kcna3, kcnh1, kcna10, LOC100497714, kcna4, kcna7, kcna2, kcnc2

Identifier: GO:0005251
Parent terms: is a voltage-gated potassium channel activity
